Organism: Homo sapiens
Source: Harmonizome dataset HMDB Metabolites of Enzymes
Set type: metabolite
Association: protein-metabolite associations by manual literature curation
Measurement: association by literature curation

Genes (108):
AGK, AKAP13, ARAF, ARHGAP29, ARHGAP45, ARHGEF2, ARHGEF28, AWAT1, AWAT2, BRAF, CDC42BPA, CDC42BPB, CDC42BPG, CDIPT, CDS1, CDS2, CEL, CHPT1, CIT, DAGLA, DAGLB, DEF8, DGAT1, DGAT2, DGAT2L6,
DGKA, DGKB, DGKD, DGKE, DGKG, DGKH, DGKI, DGKK, DGKQ, GAL3ST1, GMIP, KSR1, KSR2, LIPC, LIPE, LIPF, LIPG, LPL, MOGAT1, MOGAT2, MOGAT3, MYO9B, PCYT1A, PGS1, PITPNM1,
PLCB1, PLCB2, PLCB3, PLCB4, PLCD1, PLCD3, PLCD4, PLCE1, PLCG1, PLCG2, PLCH1, PLCH2, PLCZ1, PLEKHM1, PLEKHM3, PLPP1, PLPP2, PLPP3, PNLIP, PNLIPRP1, PNLIPRP2, PNLIPRP3, PNPLA2, PNPLA3, PNPLA4,
PRKCA, PRKCB, PRKCD, PRKCE, PRKCG, PRKCH, PRKCI, PRKCQ, PRKCZ, PRKD1, PRKD2, PRKD3, RAF1, RAPGEF2, RASGRP1, RASGRP2, RASGRP4, RASSF1, ROCK1, ROCK2, SGMS1, SGMS2, SLC27A1, STAC3, TNS2,
TRPC3, TRPC6, TRPC7, UNC13A, UNC13B, UNC13C, VAV2, VAV3

Gene list: DG(18:3n6/0:0/22:6n3)
Link: http://www.hmdb.ca/metabolites/HMDB56308
